Organism: Homo sapiens
Source: MSigDB 2026.2.Hs, GO biological process

Members (75):
ABCC1, XKR7, FASLG, TMEM63B, PITPNA, CDC50A, PRELID1, STXBP1, ANO9, ATP9B, SERINC3, ABCG1, ABCA4, ABCA3, XKR4, ABCA12, ANO7, MFSD2B, ANO5, SERINC5, ATP8B2, ABCB1, SYT1, PLSCR5, ATP10A,
PLSCR4, TRIAP1, ANO4, ATP11B, ATP10D, GBA2, TLCD1, PLSCR3, RFT1, ABCB4, TLCD2, PITPNB, SERINC2, ABCA1, ATP9A, PLSCR1, ATP11A, VMP1, P2RX7, PTCH2, PLSCR2, XKR8, ATP8A1, ATP10B, PTCH1,
CDC50B, XKR6, SPNS2, ANO3, ATP8B4, XRCC4, ATP8A2, ATG9B, ABCA7, XKR9, PCTP, ATP8B3, MFSD2A, ATP8B1, CLPTM1L, ANO6, ATP11C, ABCA2, VDAC2, TRPC5, PITPNM2, ATG9A, TMEM41B, PITPNM1, SLC66A2

Set: GOBP_REGULATION_OF_MEMBRANE_LIPID_DISTRIBUTION
regulation of membrane lipid distribution
Exact source: GO:0097035
